Organism: Rattus norvegicus
Source: Rat Genome Database disease ontology annotations
Evidence codes: ISO sequence orthology

Genes annotated directly (1):
- Angpt2 (angiopoietin 2): ISO from OMIM

Disease: Lymphatic Malformation 10
An autosomal dominant disorder characterized by onset of lymphedema within the first year of life, primarily involving the lower extremities although it also may appear in the neck, upper extremities, and scrotum or labia majora. Caused by heterozygous mutation in the ANGPT2 gene on chromosome 8p23. (OMIM)
Identifier: DOID:9000037
Synonyms: LMPHM10
Parent terms: is a hereditary lymphedema
